GO term: artery morphogenesis
Species: Danio rerio
Database: Gene Ontology annotations
Description: The process in which the anatomical structures of arterial blood vessels are generated and organized. Arteries are blood vessels that transport blood from the heart to the body and its organs.
Identifier: GO:0048844
Synonyms: arterial morphogenesis; arteriogenesis
Parent terms: is a blood vessel morphogenesis; part of artery development
Child terms with annotated genes: aorta morphogenesis (5); pharyngeal arch artery morphogenesis (2)
Aspect: biological process
Evidence codes: IMP mutant phenotype

Genes annotated directly (9):
- acvrl1 (activin A receptor like type 1): acts upstream of or within, IMP PMID:25969392
- hey2 (hes related family bHLH transcription factor with YRPW motif 2): acts upstream of or within, IMP PMID:16753140
- kdrl (kinase insert domain receptor like): acts upstream of or within, IMP PMID:18656453
- meis1b (Meis homeobox 1 b): acts upstream of or within, IMP PMID:18656453
- myo6a (myosin VIa): acts upstream of or within, IMP PMID:20434959
- ptprjb.1 (protein tyrosine phosphatase receptor type Jb, tandem duplicate 1): acts upstream of or within, IMP PMID:18835554
- sema3aa (sema domain, immunoglobulin domain (Ig), short basic domain, secreted, (semaphorin) 3Aa): acts upstream of or within, IMP PMID:12783793
- tal1 (T-cell acute lymphocytic leukemia 1): acts upstream of or within, IMP PMID:17722983 | involved in, IMP PMID:15644413
- vegfaa (vascular endothelial growth factor Aa): acts upstream of or within, IMP PMID:19815777

Further genes annotated to more specific terms (6):
amotl2a, amotl2b, gata2a, kmt2d, nkx2-5, smo
